Disease: arteriovenous malformations of the brain
Species: Drosophila melanogaster
Database: Alliance of Genome Resources disease annotations
Description: A central nervous system benign neoplasm that derives from endothelial cells and that is located in the brain.
Identifier: DOID:0060688
Synonyms: BAVM; Cerebral Arteriovenous Malformation; cerebral arteriovenous malformations; congenital intracranial arteriovenous malformations; intracranial arteriovenous malformation; intracranial arteriovenous malformations
Parent terms: is a central nervous system benign neoplasm; is a arteriovenous malformation; is a intracranial arterial disease; is a Central Nervous System Vascular Malformations
Evidence codes: IEA electronic annotation

Associated genes (6):
- Mad (Mothers against dpp): implicated via orthology, IEA based on smad9 (Dre)
- MAN1 (MAN1): implicated via orthology, IEA based on lemd3 (Dre)
- Pvr (PDGF- and VEGF-receptor related): marker via orthology, IEA based on FLT1 (Hsa), KDR (Hsa)
- Ras85D (Ras oncogene at 85D): implicated via orthology, IEA based on KRAS (Hsa), Kras (Mmu)
- sax (saxophone): implicated via orthology, IEA based on Acvrl1 (Mmu)
- SerRS (Seryl-tRNA synthetase): implicated via orthology, IEA based on sars1 (Dre)
